Gene set: e3
Species: Homo sapiens
Database: Harmonizome dataset Phosphosite Textmining Biological Term Annotations
Set type: biological term
Association: protein-biological term associations by occurrence of biological term in abstracts of publications describing phosphosite on protein
Measurement: association by text-mining

Genes (188):
FLT3 NEDD4L KEAP1 AURKB ODF1 SMURF1 JAK2 WDR77 CUL5 LCP2 SPRY2 HERC2 RACK1 IRF3 KIT CDC25B MYC USP10 AR KLF4 DCLRE1C TRIM21 EIF2B5 PCNA CREBBP
CXCR4 RUNX1 EGFR SKP2 IFNAR1 SPRED2 CDH13 NPM1 KMT5A MCL1 CARD9 RNF20 ITCH SMC1A RAD18 IKBKB CHEK1 CUL3 CDC25A PINK1 ATF4 IL33R NRIP1 USP37 RBCK1
WEE1 PHLPP1 RIGI FOS DAPK1 KMT2A KLF5 MCM2 AKT1 SRC MYL12B WWTR1 PLCG1 SIK2 CHUK CTTN SP1 RPA2 CCND1 STAT4 POLR2A H2AX SATB1 FBXO5 MFN2
DTL NCOA3 MAP3K7 GRM5 FBXW7 CRTC2 DEPTOR CDH1 SGK1 EP300 EIF4E IKBKG CDKN1C YAP1 IRF7 MAPK3 XIAP TRIOBP ELF4 APEX1 CBL CBLC PELI1 PRKN ARRB1
CDC20 CTNNB1 CBLB NF2 TAL1 FOXO1 PTEN ATM NFKB1 COP1 UIMC1 TLN1 SNCAIP RANGAP1 JUNB ZC3HC1 RPS6KB1 GTF2IRD1 RBX1 PPP2CA USP8 ESR2 JUN KATNA1 H3C1
CBX4 TP53BP1 DOK1 CDKN1B EPOR MYB FZR1 TOP2A RELA NFE2L2 CDK5 PML CAMK2B CYP3A4 IRS1 VAV1 PTTG1 LAT SYK FBXO4 CCNE1 PTK2 MDM2 SIAH2 PRKD1
KDR NFKBIA UHRF1 TXN STAT1 TRIM32 LPCAT1 GSK3B CCDC6 PPP2R5C DPYSL2 RCHY1 SGK3 BCKDHB ARHGEF7 FOXO3 STAT5A MDM4 PRLR SIAH1 SIPA1L1 MAPK1 TP53 ESRRA TOPORS
RNF7 TTC3 ELAVL1 RNF40 BLK FBXL2 PIAS1 RICTOR RAF1 ESRRG CHEK2 PDLIM2 NDFIP2
